phosphatidylcholine binding
Xenopus tropicalis, Gene Ontology annotations

Binding to a phosphatidylcholine, a glycophospholipid in which a phosphatidyl group is esterified to the hydroxyl group of choline.

Identifier: GO:0031210
Parent terms: is a phospholipid binding; is a cation binding; is a quaternary ammonium group binding
Aspect: molecular function
Evidence codes: IBA biological aspect of ancestor; IEA electronic annotation

Genes annotated directly (1):
- gpr119 (G protein-coupled receptor 119): enables, IEA

Genes annotated directly: enables, IBA (21):
cetp, esyt1, esyt2, esyt3, LOC100487148, LOC100493446, LOC100493597, LOC101732649, LOC101732711, LOC105945363, LOC116407929, LOC116407959, LOC116407976, LOC116409673, LOC116409817, LOC116411089, pcyt1a, pitpna, pitpnb, pitpnb.2, pitpnm2
